Mbd2 (methyl-CpG binding domain protein 2)
Mus musculus, DoRothEA

Confidence scale: A (highest, curated) to E (lowest, predicted from motifs or co-expression)

Confidence C, positive mode of regulation (32):
Adgrb1, Ldlrad4, Slc16a3, Plekhg5, Irx1, Gbx1, Radil, Tbx1, Tub, Prkcz, Ppp1r3g, BC034090, Insyn2a, Agap3, Shisa6, Oplah, Paqr9, Flt4, Hus1b, Adrb1, Chd4, Elavl3, Espn, Sppl2b, Pkp3,
Celsr1, Cbfa2t3, Eva1b, Tyk2, Tenm4, Ajap1, Sncb
